Organism: Caenorhabditis elegans
Source: WormEnrichr library GO Molecular Function 2018
Set type: genes annotated to a Gene Ontology molecular function

Genes (9):
nhx-6, nhx-8, nhx-9, pbo-4, nhx-5, nhx-2, nhx-1, nhx-4, nhx-3

Gene list: potassium:proton antiporter activity (GO:0015386)
